positive regulation of neurotransmitter secretion
Rattus norvegicus, Gene Ontology annotations

Any process that activates or increases the frequency, rate or extent of the regulated release of a neurotransmitter.

Identifier: GO:0001956
Synonyms: up regulation of neurotransmitter secretion; up-regulation of neurotransmitter secretion; upregulation of neurotransmitter secretion
Parent terms: is a regulation of neurotransmitter secretion; is a positive regulation of synaptic transmission; is a positive regulation of neurotransmitter transport; is a positive regulation of secretion by cell
Regulates: positively regulates neurotransmitter secretion
Child terms with annotated genes: positive regulation of acetylcholine secretion, neurotransmission (4); positive regulation of glutamate secretion, neurotransmission (7); positive regulation of spontaneous neurotransmitter secretion (1); positive regulation of synaptic vesicle exocytosis (6)
Aspect: biological process
Evidence codes: IDA direct assay; IEA electronic annotation; IMP mutant phenotype; ISO sequence orthology; ISS sequence or structural similarity

Genes annotated directly (12):
- Gpr158 (G protein-coupled receptor 158): involved in, ISO
- Baiap3 (BAI1-associated protein 3): involved in, ISO
- Stx1b (syntaxin 1B): involved in, ISS (occurs in hippocampal neuron); ISO
- Stx1a (syntaxin 1A): involved in, IMP PMID:12183029; IEA; ISO
- Sphk1 (sphingosine kinase 1): involved in, IMP PMID:17325039
- Gper1 (G protein-coupled estrogen receptor 1): involved in, ISS
- Bglap (bone gamma-carboxyglutamate protein): involved in, ISS; ISO
- Micu3 (mitochondrial calcium uptake 3): acts upstream of positive effect, IDA PMID:31862210
- Unc13a (unc-13 homolog A): acts upstream of or within, ISO
- Cacna1b (calcium voltage-gated channel subunit alpha1 B): involved in, IMP PMID:15987667
- Snca (synuclein alpha): acts upstream of or within, ISO
- Dtnbp1 (dystrobrevin binding protein 1): involved in, ISS; ISO

Further genes annotated to more specific terms (15):
- Adora2a (adenosine A2a receptor)
- Dnm1l (dynamin 1-like)
- Htr2c (5-hydroxytryptamine receptor 2C)
- Kmo (kynurenine 3-monooxygenase)
- Nlgn1 (neuroligin 1)
- Ppp3ca (protein phosphatase 3 catalytic subunit alpha)
- Ptger2 (prostaglandin E receptor 2)
- Ptgs2 (prostaglandin-endoperoxide synthase 2)
- Rab3gap1 (RAB3 GTPase activating protein catalytic subunit 1)
- Slc18a3 (solute carrier family 18 member A3)
- Slc4a8 (solute carrier family 4 member 8)
- Snap25 (synaptosome associated protein 25)
- Stxbp1 (syntaxin binding protein 1)
- Syt1 (synaptotagmin 1)
- Tacr2 (tachykinin receptor 2)
